Organism: Macaca mulatta
Source: Gene Ontology annotations
Aspect: biological process
Evidence codes: IEA electronic annotation

Genes annotated directly (1):
- HSD3B1 (hydroxy-delta-5-steroid dehydrogenase, 3 beta- and steroid delta-isomerase 1): involved in, IEA

GO term: progesterone biosynthetic process
The chemical reactions and pathways resulting in the formation of progesterone, a steroid hormone produced in the ovary which prepares and maintains the uterus for pregnancy. Also found in plants.
Identifier: GO:0006701
Synonyms: progesterone anabolism; progesterone biosynthesis; progesterone formation; progesterone synthesis
Parent terms: is a C21-steroid hormone biosynthetic process; is a ketone biosynthetic process; is a progesterone metabolic process; is a olefinic compound biosynthetic process
